HYPOGONADOTROPIC HYPOGONADISM
Homo sapiens, Enrichr library ClinVar 2025

Set type: genes associated with a disease
Resource: https://www.ncbi.nlm.nih.gov/clinvar/

Genes (31):
- ANOS1 (anosmin 1)
- AXL (AXL receptor tyrosine kinase)
- CCDC141 (coiled-coil domain containing 141)
- CHD7 (chromodomain helicase DNA binding protein 7)
- DUSP6 (dual specificity phosphatase 6)
- FEZF1 (FEZ family zinc finger 1)
- FGF8 (fibroblast growth factor 8)
- FGFR1 (fibroblast growth factor receptor 1)
- FLRT3 (fibronectin leucine rich transmembrane protein 3)
- FSHB (follicle stimulating hormone subunit beta)
- GNRH1 (gonadotropin releasing hormone 1)
- GNRHR (gonadotropin releasing hormone receptor)
- HS6ST1 (heparan sulfate 6-O-sulfotransferase 1)
- IL17RD (interleukin 17 receptor D)
- KISS1 (KiSS-1 metastasis suppressor)
- KISS1R (KISS1 receptor)
- NDNF (neuron derived neurotrophic factor)
- NSMF (NMDA receptor synaptonuclear signaling and neuronal migration factor)
- PNPLA6 (patatin like domain 6, lysophospholipase)
- POLR3B (RNA polymerase III subunit B)
- POU6F2 (POU class 6 homeobox 2)
- PROK2 (prokineticin 2)
- PROKR2 (prokineticin receptor 2)
- SEMA3A (semaphorin 3A)
- SEMA3E (semaphorin 3E)
- SEMA3F (semaphorin 3F)
- SOX11 (SRY-box transcription factor 11)
- SPRY4 (sprouty RTK signaling antagonist 4)
- TAC3 (tachykinin precursor 3)
- TACR3 (tachykinin receptor 3)
- WDR11 (WD repeat domain 11)
